# hsa-miR-642a-3p

Organism: Homo sapiens
Source: ENCORI (starBase), predicted sites supported by Argonaute CLIP-seq

Targets (630):
PTEN, RUBCN, REV3L, STX7, MAP2K6, ERRFI1, NPC1, PAK1, CLDN1, PDCD10, TATDN2, CEP68, MAN1A1, ITGB8, SPRED1, VGLL3, UBQLNL, SLC41A1, SRPX, TNFRSF10B, FOXJ3, NEO1, MIMS1, MET, HNRNPU,
LSM11, OPA1, TIMP3, PROX1, RPE, GFPT1, PIGM, MTF1, FAM13C, GRWD1, DDHD1, EDN1, CARD8, EIF2AK2, RHOJ, FRMD4A, TNKS, TUBE1, THBD, HMGB3, TCF12, CLCN4, RHOT1, CNNM4, NF1,
PLAGL2, FBXO21, MPP2, DUSP4, POU2F2, CARNMT1, NUDCD3, FBXO42, NCAM1, PRKAR1B, MLEC, NOL4L, DRG1, FBXO30, ZMAT1, POFUT3, TMEM33, MBNL3, AC018523.2, BAALC, IL11, CPEB4, TMOD2, RNF217, EMC1,
CRACDL, NACA, ZXDB, DDX50, AC015813.2, GTF3C4, IQGAP1, CTNNA1, KLF7, TOR1AIP2, MID1IP1, MRTFB, TBC1D16, MPZL1, GINS3, TMEM50A, HECA, ARL4D, DTX3L, SLC7A1, CEP97, CDC14A, GUCY1A2, SLC29A1, AL139300.1,
PLEKHB2, GDA, CAMLG, TMEM18, FBXW8, YTHDF1, ADA, ZNF555, TMEM242, GINS1, SPAG9, KSR2, RBM12, SCARB2, CADM4, CAMK2D, SETD7, STK25, PRDM1, SLC17A7, ANKRD1, DNAJC18, P4HA1, PATL1, RPS23,
PRTG, BRWD1, MRPL32, AHR, HSPB8, C14orf119, SOCS2, RPS24, MAPK8, TBC1D22B, EIF4G1, HMGCLL1, UBE2J1, FEN1, MAZ, VEZF1, RAB21, PPP2R1B, POLR2M, ZNF257, SPCS3, RNF152, IKZF2, TBX3, FLRT2,
ARF4, ANKFY1, UNC119B, SNPH, USP9X, VCF1, PDS5A, EEA1, RNF11, SPRY4, LRIF1, CSRNP2, ATXN2, PTPN1, NR4A3, VPS36, TRUB1, VAMP2, CLASP2, SAR1B, AP2B1, NRXN3, GCN1, IPO7, DCAF12,
AP1S3, ADARB1, PIP4K2A, DYNC1LI2, DPP8, TM9SF2, HK1, GLCCI1, SOX12, KIF3A, ALG10, ZNF217, MECP2, SFT2D1, WDFY2, CTSC, HNRNPUL2, BIRC6, ERO1A, TANC2, ASH1L, RSF1, TMTC2, WDR37, DUSP3,
CYBRD1, RPRD2, FNDC3B, ATP8B1, ARPIN, DPY19L3, TARDBP, KCTD10, ATP5MC3, DENND1A, CCK, ZDHHC20, SLC35E2B, KCTD2, COPS2, MYLK, FAM168B, KPNA1, ZDHHC17, SMAD5, AK4, NBAS, MTAP, CLIP1, TPMT,
TJP2, NR2F2, LPP, MYOF, UBE2V2, ERMN, PGP, PFKFB2, BNIP2, RNGTT, EFNA5, OSBPL11, CRTC3, MFSD1, MOB1A, ARL2BP, USP31, GNAL, RSBN1L, ANTXR2, LMO4, KIF1C, YRDC, CDCA3, TBL1X,
BCLAF1, SPOCK2, ATXN1, ZNF772, KLF6, LOXL2, CPNE8, FEZ2, FOXK1, ADORA2B, CDKN1A, LUM, PCDH18, AMER1, WASF3, CYB5R1, MINDY2, SLC23A2, NIPA2, SLC43A3, PPP1R15B, CCNA2, A2M, FZD4, ZNF460,
DSTN, ZBTB4, CUL4A, MALL, TUFT1, DCAF17, MOB3B, MACC1, ZNF22, ADAT1, TMX3, CHD7, ISG20L2, RB1, DNAJC5, CCDC90B, SEMA7A, SH3PXD2A, OSBPL8, DUSP6, NAV1, MAFG, PAFAH1B1, RBM23, RABGAP1,
PSAP, MYH10, HIPK1, NUDT11, KDELR2, STX3, CARD10, EMP3, PSMG4, ADAM22, KLHL21, KIAA0513, ZNF275, SLC30A1, CISH, COL8A1, HMOX1, AKAP11, KCNJ8, PPM1F, SMIM3, NAV2, PSMA1, MRPL42, NUDT21,
MEGF9, GOLGA7, CRYZL1, JMJD4, ABL2, MYH9, BEX4, SERPINE1, IREB2, DTD2, SLC39A14, SLITRK4, AFF1, PRKCD, ZFR, CDK2AP2, DICER1, GRIA1, TTC14, WWC3, PHLPP2, SLC38A2, NSUN2, CDKN2AIP, PDPN,
COMMD2, UGDH, DEK, CBL, CELF1, GCLM, TNRC6B, IBA57, AMOTL2, RNF103-CHMP3, TRNT1, TNFRSF17, NFATC3, APP, LONRF2, ZNF526, SRSF1, USP22, ZBTB21, EIF3E, ATP11A, RABEP1, PDE4D, MTUS1, SREK1,
MAPK9, MMP16, TSPAN14, PARG, PEX26, SMG7, OTULIN, GALNT17, TUB, SPIB, MTMR4, TRAK1, ADGRL4, RERE, TAF13, NFAT5, ADAR, LIX1L, KAT6B, PPP1R3D, ERBB4, RFX3, FOXN3, NPR3, SOD2,
NRXN2, RBM26, NDC1, NPTX1, TTC3, CDC25B, HSPA8, QSER1, PAPSS2, BCCIP, NDUFA10, SLC30A9, METAP1, SATB1, HELLS, SLC5A3, RUSC1, CELF2, CSNK1A1, COL13A1, ZNF207, COXFA4, DGCR2, TMEM154, GDI1,
MARF1, FZD5, CTDSPL2, HIPK2, ORC2, METTL23, AP3M1, ARMCX5-GPRASP2, GRIA4, ATP1B1, SSH2, BMP2K, CHMP5, GPRASP3, ADGRL2, PLXNA3, CLK4, DOCK1, UBQLN2, ABHD17B, COL2A1, IBTK, CMTM6, KMT2A, CDC42SE2,
WWC2, KLHDC2, FOXJ2, PHF21A, CHMP3, SELENOW, MYO5A, DPYSL2, TMED4, AL358113.1, RCHY1, EDIL3, USP21, RAB5A, ZNF493, TEAD1, SPOPL, CDC14B, TLE3, RCBTB1, GLRX5, MED22, PROCR, TIAM1, PCNX1,
FBXW11, BCOR, NR3C1, ZNF592, KCNT2, VPS41, TMEM106B, LARP4B, MSL2, USF3, FOXN2, NXPH1, TRAM2, TMPO, AGO1, SETD1B, TLCD3A, MMGT1, EIF2B1, ERLEC1, BDKRB2, MTCH1, CUL2, ZNF286A, ATAD1,
LBH, KDR, POGK, SUPT20H, SERP1, TNC, CALM1, KIF1A, ABHD2, SLC1A2, NF2, ZNF559-ZNF177, CSNK2A1, PLXNC1, RNF145, KDM7A, INHBB, ARSB, VPS13D, HIPK3, NSD2, MTF2, AFF4, SLC30A3, ATP8B2,
UGGT1, TET2, CD99L2, IPO9, UBE2QL1, SDC2, ATM, C4orf46, RTL6, RAB7A, WEE1, ZFHX3, TMEM263, EEIG1, NR5A2, SMAD9, KLHL14, SYT17, MAP3K3, ACTR6, ATP13A3, LRIG3, RAPH1, EMSY, ICE1,
LRFN1, KLC1, PTPN4, CAMK2B, ST8SIA3, SLC35F2, ONECUT2, FLVCR1, ZNF177, PRKAA2, GJC1, AC093884.1, FOXF2, SNX17, EFHD2, SDHA, ZMYM4, AGO4, CGGBP1, LRIG1, DAG1, PPP2R2A, FAR1, KIF3B, CTSF,
VPS26B, HELZ, SRGAP1, ELP2, UBN2, MADD, CAMK2N1, VKORC1L1, ZNF350, COPA, KMT2C, PGR, TNS1, IKZF1, PRLR, WDFY3, FAM133B, CXCL12, SEPTIN2, MAP1B, IQSEC1, PMEPA1, D2HGDH, KCNJ10, PHLDB1,
TK2, ATXN3, MBOAT2, COL6A3, PIP5K1C, SEL1L3, DESI2, AC022384.1, C2CD2, SYNCRIP, ATP8A1, GUCY1B1, SOX13, NIPA1, GASK1B, NFIA, ATG12, LNPEP, MAPRE1, NUP133, HNRNPD, ZNF500, IL6R, CXCL6, GOLT1B,
ZEB1, LYSMD3, FNBP1L, AQP4, AMMECR1
